Organism: Candida albicans SC5314
Source: Candida Genome Database phenotype annotations

Genes whose perturbation gives this phenotype (1):
- DFG16 (Dfg16p): null, homozygous diploid, classical genetics, multivesicular body (MVB) morphology visualized by FM4-64 staining in live cells PMID:15879523

Phenotype: endomembrane system morphology: normal
The size, shape, or appearance of components of the endomembrane system, which includes the nuclear envelope, endoplasmic reticulum, Golgi apparatus, peroxisomes, vacuoles, and endocytic and exocytic vesicles.
